Organism: Mus musculus (genes given as human orthologs)
Source: Harmonizome dataset MPO Gene-Phenotype Associations
Set type: phenotype
Association: gene-phenotype associations from phenotyping studies of knockout mice
Measurement: association by various assays depending on phenotype

Genes (2):
FGF10, NKX2-1

Set: abnormal neurohypophysis development
aberrant formation or incomplete differentiation of the posterior lobe of the pituitary gland which develops as a neurohypophyseal bud, a depression in the neuroectoderm of the floor of the hypothalamus; the infundibulum, another diverticulum from the inferior aspect of the diencephalon, develops as an outgrowth of the neurohypophyseal bud and connects the neurohypophysis to the hypothalamus; the neurohypophysis develops as the infundibulum grows inferiorly from the diencephalon to meet the developing adenohypophysis (anterior pituitary lobe); the fully developed neurohypophysis consists of the infundibulum and the pars nervosa; the neural connection between the hypothalamus and pars nervosa is through the hypothalamohypophyseal tract that develops within the infundibulum (Mammalian Phenotype Ontology, MP_0013338)
Link: http://www.informatics.jax.org/searches/Phat.cgi?id=MP:0013338
